Pathway: pentose phosphate pathway
Species: Mus musculus
Database: MouseCyc, ConsensusPathDB

Genes (11):
- G6pd2 (glucose-6-phosphate dehydrogenase 2)
- G6pdx (glucose-6-phosphate dehydrogenase X-linked)
- H6pd (hexose-6-phosphate dehydrogenase (glucose 1-dehydrogenase))
- Pgd (phosphogluconate dehydrogenase)
- Pgls (6-phosphogluconolactonase)
- Rpe (ribulose-5-phosphate-3-epimerase)
- Rpia (ribose 5-phosphate isomerase A)
- Taldo1 (transaldolase 1)
- Tkt (transketolase)
- Tktl1 (transketolase-like 1)
- Tktl2 (transketolase-like 2)
